GABRA5
Homo sapiens, Harmonizome dataset Pathway Commons Protein-Protein Interactions

gamma-aminobutyric acid (GABA) A receptor, alpha 5. GABA is the major inhibitory neurotransmitter in the mammalian brain where it acts at GABA-A receptors, which are ligand-gated chloride channels. Chloride conductance of these channels can be modulated by agents such as benzodiazepines that bind to the GABA-A receptor. At least 16 distinct subunits of GABA-A receptors have been identified. Transcript variants utilizing three different alternative non-coding first exons have been described. [provided by RefSeq, Jul 2008] (NCBI Entrez Gene Database, 2558)

Link: http://www.ncbi.nlm.nih.gov/gene/2558
Set type: interacting protein
Association: protein-protein associations from low-throughput or high-throughput protein-protein interaction data
Measurement: association by data aggregation

Genes (1):
UBC
